Set: Inflammatory Hepatocellular Adenoma
Species: Homo sapiens
Database: Harmonizome dataset DisGeNET Gene-Disease Associations
Link: https://www.disgenet.org/browser/0/1/0/C3273010
Set type: disease
Association: gene-disease associations curated from genetic association studies
Measurement: genetic association by data aggregation from genome-wide association and other genetic association studies

Genes (9):
- CRP (C-reactive protein)
- IL6ST (interleukin 6 cytokine family signal transducer)
- CD34 (CD34 molecule)
- SAA2 (serum amyloid A2)
- OSM (oncostatin M)
- LRPPRC (leucine rich pentatricopeptide repeat containing)
- GLUL (glutamate-ammonia ligase)
- STAT3 (signal transducer and activator of transcription 3)
- SAA1 (serum amyloid A1)
